Organism: Homo sapiens
Source: ChEA3 tissue library, retina
Content: genes co-expressed with the factor in samples of this tissue

Co-expressed genes (300):
ZNF711, ZNF606, ZNF776, ZNF134, ZNF154, YPEL1, NUDT11, ZIC3, DPY19L3, GPRASP3, ZNF627, ZNF738, ZNF737, ZNF528, CDH20, DACH2, PAK5, RP5-981L23.2, SLC7A3, ULK2, ZNF551, MAGEE2, DLG3, MSI2, TMEM121B,
WSB1, ZMAT1, NEXMIF, PEG3, ZNF211, SEZ6L, ARK2C, CD24, TCEAL7, SS18L1, CTPS2, RTL5, CECR2, ZNF781, ZNF763, TTC3, PCDH19, RBMX, PAXBP1, GOLGA6L9, GPR173, MBTD1, SMIM17, SMARCE1, MSL1,
CTD-3018O17.5, SPIN3, DNMT3B, ZNF671, VANGL2, ZNF417, INTS6L, ASXL3, SUGP2, ADAMTS18, PAK3, TMSB15A, NOVA2, HTATSF1, ZNF558, LUC7L3, ZNF254, KIAA0408, ZIM2, DCX, ZNF43, ZKSCAN2, PAFAH1B1, KLHL14, ZNF559,
ZNF512, SEPTIN3, C21orf91, ZNF135, ZNF582, RPAIN, ONECUT2, ZNF682, ZNF550, ZNF418, CBLN2, INSM1, MMD, DCAF7, GTF2IP4, IPO5P1, ZNF334, RRN3P1, OLIG2, ZNF521, PJA1, GRIA2, ZNF610, TCP11X2, ZNF397,
ZNF22, ZNF260, ZCCHC12, OFD1, TEKT1, MTMR4, DCC, ZNF302, ARMCX4, GNG2, CASC3, GPRASP2, BNIP3P9, AC006116.22, ATAT1, MTCYBP21, CARD8, PIAS1, RNF38, POLI, ZNF532, NXF2B, MSANTD3-TMEFF1, ZNF833P, NCAN,
ZNF253, KIF5C, NALF2, H3-3A, KIDINS220, ZFP3, ABAT, ZNF491, RSPH14, TEX14BP, KLHL7, HNRNPA3, ZNF180, CDK5R1, ZCCHC18, ZFP90, ANP32A, MAGOH2P, CD200, LYSMD4, MYEF2, SESTD1, CENPVL1, RP11-141O19.1, INPP5F,
ZNF304, PABPC5, MTND6P21, ZNF559-ZNF177, ZNF160, PKIA, DDX17, GABPB1, CEP95, HNRNPA1, DACH1, DAAM1, TMSB15B, ZNF577, PCYT1B, TSPYL4, ZNF594, MEX3A, CACNG4, VSTM2B, WDR48, CALM2, ZNF649, RP11-266L9.6, ZNF841,
DNAAF9, ZFP30, SHD, STMN1, TMTC4, HNRNPDL, XPR1, VASH2, NINL, FNBP1L, ZNF350, REEP1, PARP6, ZSCAN29, TMEM35A, CBFA2T2, HMGN2P15, ZNF112, HIC2, RNF144A, SLC4A8, SHISA7, RADX, PHF10, AC074141.3,
ZNF117, NUP62CL, SRSF5, ZNF708, EPX, ZNF337, MLLT11, RND2, EPM2AIP1, RP11-255H23.2, PTPRO, GATM, LTN1, RP11-420K14.3, ZNF266, PIP4K2B, PREX1, ZC2HC1A, DRP2, RP11-242D8.2, RALGPS1, ARGLU1, HSDL1, LUC7L, ELAVL3,
NREP, CTC-360J11.4, NXF4, TSTD2, MAPK8, STX16-NPEPL1, CTD-2542C24.3, ATXN7L3B, NHS, ZSWIM5, ZNF420, HMGB3, RP11-420K14.2, H2BW2, CERK, TRAPPC13P1, NLGN4X, HUNK, TTLL9, SOX2, TRO, C2CD5, RP11-835E18.4, CCP110, RBM39,
PHC1, SCML2P2, POGZ, TRIM24, MPPED1, FRRS1L, ZNF136, GSTA4, ATL1, GTF2IP1, RP11-57G22.1, EIF4A2, RAB28P5, C14orf132, SCML2, SENP7, CLK1, ZBED5, ZNF664, COIL, VEZF1, SNN, ZNF821, THOC1, TMEM169,
DCLK1, MYT1, KDM6A, TMEM170A, HMGN1, PRPSAP2, RBM8A, ZNF443, CRABP1, KCTD15, ZNF329, TIA1, PTPRD, FGFBP3, H1-0, ZNF662, SOX3, ZFP1, EIF4G2, PCDH11X, FAM219B, ZNF146, SEMA6D, RAB11FIP1P1, TARS3

Transcription factor: ZIK1 (zinc finger protein interacting with K protein 1)
